Gene list: eya2
Species: Homo sapiens
Database: Harmonizome dataset GeneRIF Biological Term Annotations
Description: EYA transcriptional coactivator and phosphatase 2. This gene encodes a member of the eyes absent (EYA) family of proteins. The encoded protein may be post-translationally modified and may play a role in eye development. A similar protein in mice can act as a transcriptional activator. Alternative splicing results in multiple transcript variants, but the full-length natures of all of these variants have not yet been determined. [provided by RefSeq, Jul 2009] (NCBI Entrez Gene Database, 2139)
Set type: biological term
Association: gene-biological term associations from literature-supported statements describing functions of genes
Measurement: association by literature curation

Genes (7):
EYA3, MIR375, SIX1, EYA2, CDK6, H2AX, MIR30A
